Organism: Mus musculus
Source: miRecords validated targets

Validated targets (2):
- Socs3 (suppressor of cytokine signaling 3): PMID 21146586
- Tnf (tumor necrosis factor): PMID 21146586

microRNA: mmu-mir-483
